Disease: septic myocarditis
Species: Rattus norvegicus
Database: Rat Genome Database disease ontology annotations
Description: An acute myocarditis that is characterized by an underlying infectious insult to the myocardium that induces acute inflammation.
Identifier: DOID:10779
Parent terms: is a acute myocarditis
Evidence codes: ISO sequence orthology

Genes annotated directly (1):
- Prkaa2 (protein kinase AMP-activated catalytic subunit alpha 2): treatment, ISO PMID:27621180
